GO term: cytochrome-c oxidase activity
Species: Candidozyma auris
Database: Gene Ontology annotations
Description: Catalysis of the reaction: 4 Fe(II)-[cytochrome c] + O2 + 8 H+(in) = 4 Fe(III)-[cytochrome c] + 2 H2O + 4 H+(out).
Identifier: GO:0004129
Synonyms: cytochrome c oxidase activity
Parent terms: is a electron transfer activity; is a proton transmembrane transporter activity; is a oxidoreduction-driven active transmembrane transporter activity; is a oxidoreductase activity, acting on a heme group of donors; is a active monoatomic ion transmembrane transporter activity
Aspect: molecular function
Evidence codes: IEA electronic annotation

Genes annotated directly (1):
- B9J08_001351: contributes to, IEA

Genes annotated directly: enables, IEA (7):
- CJI97_000148
- CJI97_000145
- CJI97_002820
- CJI97_000339
- CJI97_003076
- CJI97_004336
- CJI97_004806
